Activated immune cell, Spleen
Mus musculus, CellMarker 2.0

Cell Ontology: CL:0000738
Papers: [ 18 F]CB251 PET/MR imaging probe targeting translocator protein (TSPO) independent of its Polymorphism in a Neuroinflammation Model. Theranostics 2020 (PMID 32802194)
Tissue: Spleen
Condition: normal

Marker genes (2):
- Nos2 (nitric oxide synthase 2, inducible): reported as iNOS; experiment (PMID 32802194)
- Tspo (translocator protein): experiment (PMID 32802194)
